ribonucleoprotein complex localization
Sus scrofa, Gene Ontology annotations

Any process in which a ribonucleoprotein complex is transported to, or maintained in, a specific location within a cell.

Identifier: GO:0071166
Synonyms: cellular ribonucleoprotein complex localization; establishment and maintenance of ribonucleoprotein complex localization; ribonucleoprotein complex localisation; RNP localization
Parent terms: is a cellular localization
Aspect: biological process
Evidence codes: IEA electronic annotation

Genes annotated directly (1):
- PRPF31 (pre-mRNA processing factor 31): involved in, IEA
